endoplasmic reticulum tubular network membrane organization
Xenopus tropicalis, Gene Ontology annotations

A process that is carried out at the cellular level which results in the assembly, arrangement of constituent parts, or disassembly of the endoplasmic reticulum (ER) tubular network membrane.

Identifier: GO:1990809
Parent terms: is a endoplasmic reticulum tubular network organization; is a endoplasmic reticulum membrane organization
Aspect: biological process
Evidence codes: IBA biological aspect of ancestor; IEA electronic annotation

Genes annotated directly (4):
- atl2 (atlastin GTPase 2): acts upstream of or within, IEA
- atl3 (atlastin GTPase 3): acts upstream of or within, IEA
- rtn3 (reticulon 3): involved in, IBA
- rtn4 (reticulon 4): involved in, IBA
